Gene set: TG(20:1(11Z)/20:1(11Z)/18:3(9Z,12Z,15Z))
Species: Homo sapiens
Database: Harmonizome dataset HMDB Metabolites of Enzymes
Link: http://www.hmdb.ca/metabolites/HMDB50521
Set type: metabolite
Association: protein-metabolite associations by manual literature curation
Measurement: association by literature curation

Genes (34):
PNLIP, LIPC, CD36, LIPG, MOGAT1, LIPE, PNLIPRP1, APOE, DGAT1, LIPF, PLB1, MTTP, APOA1, PNPLA3, DGAT2, PNLIPRP2, MOGAT2, MGLL, MOGAT3, PNPLA4, LIPA, APOB, P4HB, CEL, LPL,
CPT1B, APOA4, CES1, APOC3, APOA5, CETP, SLC27A1, CPT2, CPT1A
